extrapulmonary tuberculosis
Drosophila melanogaster, Alliance of Genome Resources disease annotations

A tuberculosis that occurs at body sites other than the lung.

Identifier: DOID:0050598
Parent terms: is a tuberculosis
Child terms with annotated genes: pleural tuberculosis (9)
Evidence codes: IEA electronic annotation

Associated genes (5):
- lectin-24A (lectin-24A): implicated via orthology, IEA based on CD209 (Hsa)
- lectin-46Cb (lectin-46Cb): implicated via orthology, IEA based on CD209 (Hsa)
- tfc (triforce): implicated via orthology, IEA based on CD209 (Hsa)
- CG14866 (uncharacterized protein): implicated via orthology, IEA based on CD209 (Hsa)
- lectin-24Db (lectin-24Db): implicated via orthology, IEA based on CLEC4M (Hsa)

Further genes annotated to more specific terms (9):
Adgf-A, Adgf-A2, Adgf-B, Adgf-C, Adgf-D, Adgf-E, FoxP, Tehao, Tl
